GO term: negative regulation of collagen fibril organization
Species: Macaca mulatta
Database: Gene Ontology annotations
Description: Any process that stops, prevents or reduces the frequency, rate or extent of collagen fibril organization.
Identifier: GO:1904027
Synonyms: down regulation of collagen fibril organisation; down regulation of collagen fibril organization; down regulation of fibrillar collagen organization; down-regulation of collagen fibril organisation; down-regulation of collagen fibril organization; down-regulation of fibrillar collagen organization
Parent terms: is a negative regulation of extracellular matrix organization; is a regulation of collagen fibril organization
Regulates: negatively regulates collagen fibril organization
Aspect: biological process
Evidence codes: IEA electronic annotation

Genes annotated directly (2):
- CHADL (chondroadherin like): involved in, IEA
- EMILIN1 (elastin microfibril interfacer 1): involved in, IEA
